Organism: Homo sapiens
Source: miEAA, miRWalk Pathways mature

microRNAs (26):
- hsa-miR-877-3p
- hsa-miR-100-5p
- hsa-miR-26a-5p
- hsa-miR-10a-5p
- hsa-miR-221-3p
- hsa-let-7b-5p
- hsa-miR-186-5p
- hsa-miR-23b-3p
- hsa-miR-32-5p
- hsa-miR-92a-3p
- hsa-miR-331-3p
- hsa-miR-21-5p
- hsa-miR-155-5p
- hsa-miR-222-3p
- hsa-miR-1226-3p
- hsa-miR-375-3p
- hsa-miR-497-5p
- hsa-miR-484
- hsa-miR-26b-5p
- hsa-miR-106b-5p
- hsa-miR-320a-3p
- hsa-miR-615-3p
- hsa-let-7a-5p
- hsa-miR-124-3p
- hsa-miR-760
- hsa-miR-769-5p

microRNA set: hsa00770 Pantothenate and CoA biosynthesis
